Gene list: systemic sclerosis
Species: Homo sapiens
Database: Harmonizome dataset GAD Gene-Disease Associations
Description: A scleroderma that is characterized by fibrosis (or hardening) of the skin and major organs, as well as vascular alterations, and autoantibodies.. A chronic multi-system disorder of CONNECTIVE TISSUE. It is characterized by SCLEROSIS in the SKIN, the LUNGS, the HEART, the GASTROINTESTINAL TRACT, the KIDNEYS, and the MUSCULOSKELETAL SYSTEM. Other important features include diseased small BLOOD VESSELS and AUTOANTIBODIES. The disorder is named for its most prominent feature (hard skin), and classified into subsets by the extent of skin thickening: LIMITED SCLERODERMA and DIFFUSE SCLERODERMA. (Experimental Factor Ontology, EFO_0000717)
Set type: disease
Association: gene-disease associations curated from genetic association studies
Measurement: genetic association by data aggregation from genome-wide association and other genetic association studies

Genes (23):
ACE, CCN2, COL1A2, CTLA4, CYP2C19, CYP2E1, FAS, FBN1, FN1, HLA-DPB1, HLA-DPB2, HLA-DQA1, HLA-DQB1, HLA-DRB1, IL1A, NOS3, PDGFB, PTPRC, STAT4, TBX21, TGFB1, TNFSF4, TNIP1
